GO0009268 response to ph
Mus musculus, miEAA, miRWalk GO mature

microRNAs (9):
mmu-miR-181a-5p mmu-miR-1a-3p mmu-miR-206-3p mmu-miR-26a-5p mmu-miR-324-3p mmu-miR-340-5p mmu-miR-425-5p mmu-miR-541-5p mmu-miR-7b-5p
